Set: GOBP_INTERLEUKIN_23_MEDIATED_SIGNALING_PATHWAY
Species: Mus musculus
Database: MSigDB 2026.2.Mm, GO biological process
Description: interleukin-23-mediated signaling pathway
Exact source: GO:0038155

Members (8):
- Tyk2 (tyrosine kinase 2)
- Stat3 (signal transducer and activator of transcription 3)
- Il23a (interleukin 23, alpha subunit p19)
- Il23r (interleukin 23 receptor)
- Mir301 (microRNA 301)
- Il12b (interleukin 12b)
- Jak2 (Janus kinase 2)
- Il12rb1 (interleukin 12 receptor, beta 1)
